Organism: Homo sapiens
Source: MSigDB 2026.2.Hs, Human Phenotype Ontology

Members (614):
ABCA1, ABCD1, ABCD3, ABL1, ACADS, ACTA1, ACTG2, ACTN2, ADA2, ADAMTS2, ADAMTSL2, ADAT3, ADCY5, ADCY6, ADGRG1, ADGRG6, ADNP, ADSS1, AFG3L2, AGRN, AKT1, ALDH1A2, ALDH3A2, ALG14, ALG2,
ALG9, ALS2, AMER1, AMOTL1, AMPD2, ANAPC7, ANKH, ANO3, ANO5, ANTXR1, ANXA11, AP4B1, AP4E1, AP4M1, AP4S1, AR, ARID1B, ARID2, ASAH1, ASNS, ASXL1, ATCAY, ATP13A2, ATP1A2, ATP1A3,
ATP6AP2, ATP7A, ATXN1, B3GALT6, B3GAT3, B3GLCT, BAG3, BAP1, BCL11A, BICRA, BIN1, BMS1, BORCS8, BRAF, BRD4, BTNL2, CACNA1A, CACNA1S, CADM3, CAMK2G, CANT1, CAPN3, CBL, CC2D1A, CD96,
CDC42BPB, CDK10, CDKN1C, CEP85L, CFL2, CHAMP1, CHCHD10, CHD7, CHKB, CHRM3, CHRNA1, CHRNB1, CHRND, CHRNE, CHRNG, CHST14, CHST3, CHUK, CIZ1, CLCF1, CLCN7, CLTC, CNBP, CNTNAP1, COL12A1,
COL13A1, COL25A1, COL4A1, COL6A1, COL6A2, COL6A3, COLEC10, COLEC11, COLQ, COX10, COX15, COX18, COX20, COX6A2, COX6B1, COX7B, CP, CPLX1, CRLF1, CRPPA, CRYAB, CSGALNACT1, CTBP1, CTNNB1, DACT1,
DBH, DCTN1, DDC, DDHD2, DES, DHCR7, DIS3L2, DLK1, DLL3, DLL4, DMPK, DNAJB6, DNAJC13, DNAJC19, DNAJC6, DNM1L, DNM2, DNMT3B, DOK7, DPAGT1, DRD2, DSE, DUX4, DUX4L1, DYNC1H1,
EBF3, EFEMP1, EFEMP2, EFNB1, EIF4G1, ELFN1, ELMO2, EMILIN1, ERF, ERLIN1, EYA1, EZH2, FASTKD2, FBLN5, FBN1, FBXO22, FBXO7, FKRP, FKTN, FLI1, FLNA, FLNB, FLNC, FOXF1, FOXP2,
FRG1, FTL, FUS, GAA, GAN, GATA4, GATA6, GBA1, GCH1, GDAP1, GDAP2, GDF3, GDF6, GFPT1, GIGYF2, GIPC1, GJA1, GJC2, GLE1, GLI3, GMPPB, GNAL, GNB2, GNE, GNPTAB,
GPC3, GPC4, GRIA3, GRIK2, GSN, GUSB, H19, HACD1, HCCS, HDAC4, HDAC8, HERC1, HES7, HK1, HLA-DRB1, HMGCS1, HOXB1, HOXD13, HPCA, HYAL2, HYLS1, IGF2, IGHMBP2, IMPDH2, IRF2BPL,
IRF6, ITGA7, ITGB4, ITPR1, ITPR3, JAG2, JAM2, JPH1, KBTBD13, KCNA1, KCNC3, KCNK3, KCNK4, KCNK9, KCNN2, KCNQ1, KCNQ1OT1, KCTD17, KDM3B, KDM4B, KDM5C, KDM6A, KDM6B, KIAA0586, KIF1B,
KIF1C, KIF21A, KIF7, KLHL40, KLHL41, KMT2B, KMT2D, KRAS, KY, LAMA2, LAMB2, LARGE1, LETM1, LFNG, LGI3, LIG3, LMOD3, LMX1B, LONP1, LPIN1, LRIF1, LRP12, LRP2, LRP4, LRP5,
LRRK2, LTBP4, LZTR1, MAF, MAFB, MAMLD1, MAN2B1, MANBA, MAP3K20, MAP3K7, MAPT, MASP1, MATR3, MAU2, MB, MCOLN1, MCTP2, MDGA2, MECP2, MED12, MED16, MEG3, MEGF10, MEGF8, MEOX1,
MESP2, MGME1, MID1, MN1, MPZ, MRAS, MSTO1, MSX1, MT-CO1, MT-CO3, MT-TE, MT-TL2, MT-TN, MT-TS1, MTHFR, MTM1, MTMR14, MTMR2, MTOR, MTRFR, MUSK, MYCN, MYF5, MYH3, MYH7,
MYL1, MYL2, MYMK, MYMX, MYOD1, MYOT, MYPN, MYRF, MYT1L, NAA10, NARS2, NAXE, NDC1, NDUFAF5, NDUFB11, NEB, NECTIN1, NEFL, NEK9, NELFA, NF2, NFU1, NGLY1, NIPBL, NKX6-2,
NOD2, NOTCH2NLC, NOTCH3, NR2F2, NR4A2, NRAS, NSD2, NUTM2B-AS1, OBSCN, OPA1, OSTM1, PABPN1, PAX7, PBX1, PCGF2, PCNA, PDGFB, PEX1, PEX10, PEX11B, PEX12, PEX13, PEX14, PEX16, PEX19,
PEX2, PEX26, PEX3, PEX5, PEX6, PGBD5, PHLDB1, PHOX2A, PI4KA, PIGG, PIGN, PIGQ, PIK3CA, PLA2G6, PLAA, PLEC, PLOD3, PLP1, PLS3, PLXND1, PNKD, PNPT1, PODXL, POGZ, POLG,
POLG2, POLR1A, POMT1, POMT2, PORCN, POU3F3, PPFIA3, PPIB, PPM1D, PPP2R1A, PPP2R2B, PPP2R3C, PPP2R5D, PRDX3, PRKAR1B, PRKCG, PRKRA, PRRT2, PSKH1, PTDSS1, PTPN11, PTRH2, PUF60, PURA, RAB11B,
RAD21, RAF1, RARB, RASA2, REEP1, REL, REV3L, RHOBTB2, RILPL1, RIPPLY2, RIT1, RLIM, RMRP, RNASEH1, RNF170, RNU2-2, RNU4-2, ROBO3, RPS26, RPS28, RRAS, RRAS2, RRM1, RRM2B, RSPO2,
RTL1, RYR1, RYR3, SALL4, SATB2, SBF2, SCN1A, SCN2A, SCN4A, SCO1, SCO2, SCP2, SEC31A, SELENON, SEMA3E, SET, SF3B2, SF3B4, SGCD, SGCE, SH2B1, SH3TC2, SHMT2, SHPK, SIGMAR1,
SIN3A, SIX1, SIX5, SKI, SLC12A6, SLC18A2, SLC18A3, SLC19A3, SLC1A3, SLC25A21, SLC25A24, SLC25A4, SLC25A42, SLC2A1, SLC2A10, SLC30A10, SLC30A9, SLC39A14, SLC52A2, SLC52A3, SLC5A7, SLC6A3, SMAD2, SMARCB1, SMARCE1,
SMC1A, SMC3, SMCHD1, SMO, SNCA, SNUPN, SNX10, SORD, SOS1, SOS2, SOST, SOX10, SOX6, SPEG, SPG11, SPR, SPRED2, SPTBN1, SPTBN2, SPTBN4, SPTLC1, SPTLC2, SQSTM1, SRPX2, SRRM2,
STAC3, STAG2, STRA6, STRADA, SUCLA2, SUFU, SUPT16H, SURF1, SYNE1, SYNGAP1, SYNJ1, SYT2, TACO1, TARDBP, TBCK, TBP, TBX6, TCIRG1, TECPR2, TERT, TET3, TFAP2A, TGFB1, TGFB2, TGM6,
THAP1, TK2, TMEM151A, TNFSF11, TNNC2, TNNT1, TOP3A, TOR1A, TP63, TPM2, TPM3, TRAF7, TRAIP, TREX1, TRIM32, TRIP4, TRMT2B, TRPM3, TRPV4, TRRAP, TSPOAP1, TTN, TUBA1A, TUBB2B, TUBB3,
TUBB4A, TUBB6, TWNK, TXNL4A, TYMP, UBA1, UBA2, UBE2T, UBQLN2, UGGT1, UNC13A, UNC80, VANGL2, VCP, VPS11, VPS13B, VPS13D, VPS16, VPS35, WARS2, WLS, WNT3, WNT4, WNT7B, WT1,
XPO1, XRCC2, XYLT1, XYLT2, YARS1, YME1L1, YY1, ZBTB11, ZC4H2, ZFPM2, ZMIZ1, ZNF142, ZNF699, ZSCAN10

Gene set: HP_ABNORMAL_AXIAL_MUSCLE_MORPHOLOGY
Abnormal axial muscle morphology. A structural anomaly of the axial musculature, comprising muscles of the head and neck, muscles of the vertebral column, muscles of the thoracic wall, muscles of the abdominal wall, and muscles of the pelvic floor. []
Exact source: HP:0040286
